Organism: Drosophila melanogaster
Source: FlyBase gene groups

Members (6):
- NT1 (Neurotrophin 1)
- spz (spatzle)
- spz3 (spatzle 3)
- spz4 (spatzle 4)
- spz5 (spatzle 5)
- spz6 (spatzle 6)

Gene group: Spatzles (SPZ)
Identifier: FBgg0001052
Parent terms: subgroup of Receptor ligands (RLIG)
